Organism: Mus musculus
Source: miEAA, GO Annotations indirect mature

microRNAs (5):
- mmu-miR-3086-3p
- mmu-miR-5098
- mmu-miR-1930-5p
- mmu-miR-129-5p
- mmu-miR-5116

microRNA set: protein tag (GO:0031386)
